# GOBP_CATECHOL_CONTAINING_COMPOUND_BIOSYNTHETIC_PROCESS

Organism: Mus musculus
Source: MSigDB 2026.2.Mm, GO biological process

catechol-containing compound biosynthetic process

Members (24):
Agtr1a Agtr2 Atp7a Crhr2 Cyp2d22 Dao Dbh Ddc Epas1 Gata3 Gch1 Gpr37 Hand2 Insm1 Kl Nr4a2 Nt5dc2 Park7 Pnmt Slc6a3 Snca Tgfb2 Th Vps35

Exact source: GO:0009713
